ERECTILE DYSFUNCTION
Homo sapiens, Enrichr library GWAS Catalog 2025

Set type: genes mapped to variants associated with a trait
Resource: https://www.ebi.ac.uk/gwas

Genes (44):
AATF ANO3 CCNC CCT4 CDH13 CDH18 COMMD1 CORO7 DNAJA3 DOK5 EBF3 FAM161A FOCAD FOXF2 GLIS2 HACD4 HMOX2 HSPB7 LAMP5 MATN2 MCHR2 NFIA NMRAL1 PAK5 PAM16
PAPOLG PDZRN4 PEX13 POU3F2 PRDM11 PRDM13 PUS10 REL SANBR SIM1 SLC5A12 SPEN SRARP USP34 USP45 VASN XPO1 XYLT1 ZBTB17
